TNRC6 adaptor family (TNRC6)
Homo sapiens, HGNC gene groups

References: PMID:19470757.

Identifier: HGNC group 2051

Members (3):
- TNRC6A (trinucleotide repeat containing adaptor 6A)
- TNRC6B (trinucleotide repeat containing adaptor 6B)
- TNRC6C (trinucleotide repeat containing adaptor 6C)
